# TG(24:1(15Z)/22:2(13Z,16Z)/20:4(5Z,8Z,11Z,14Z))

Organism: Homo sapiens
Source: Harmonizome dataset HMDB Metabolites of Enzymes
Set type: metabolite
Association: protein-metabolite associations by manual literature curation
Measurement: association by literature curation

Genes (34):
APOA1, APOA4, APOA5, APOB, APOC3, APOE, CD36, CEL, CES1, CETP, CPT1A, CPT1B, CPT2, DGAT1, DGAT2, LIPA, LIPC, LIPE, LIPF, LIPG, LPL, MGLL, MOGAT1, MOGAT2, MOGAT3,
MTTP, P4HB, PLB1, PNLIP, PNLIPRP1, PNLIPRP2, PNPLA3, PNPLA4, SLC27A1

Link: http://www.hmdb.ca/metabolites/HMDB52242
